Organism: Danio rerio
Source: Alliance of Genome Resources disease annotations
Evidence codes: IEA electronic annotation

Associated genes (1):
- cyp1b1 (cytochrome P450 family 1 subfamily B member 1): implicated via orthology, IEA based on CYP1B1 (Hsa)

Disease: anterior segment dysgenesis 6
An anterior segment dysgenesis that has material basis in compound heterozygous mutation in the CYP1B1 gene on chromosome 2p22.
Identifier: DOID:0080611
Synonyms: anterior segment dysgenesis 6, multiple subtypes; ASGD6
Parent terms: is a anterior segment dysgenesis
